Gene list: Thyroxine biosynthesis
Species: Homo sapiens
Database: Harmonizome dataset Reactome Pathways 2014
Link: http://www.reactome.org/PathwayBrowser/#/R-HSA-209968
Set type: pathway

Genes (8):
TPO, DIO1, SLC5A5, IYD, DIO3, CGA, DIO2, TSHB
